protein-tRNA adaptor activity
Danio rerio, Gene Ontology annotations

The binding activity of a protein that brings together another protein and a tRNA, permitting those molecules to function in a coordinated way.

Identifier: GO:0180014
Parent terms: is a protein-RNA adaptor activity
Aspect: molecular function
Evidence codes: IBA biological aspect of ancestor

Genes annotated directly (1):
- thumpd1 (THUMP domain containing 1): enables, IBA
